Gene set: EVEROLIMUS
Species: Homo sapiens
Database: Harmonizome dataset DGIdb Drug Targets 2026
Link: https://dgidb.org/results?searchType=drug&searchTerms=EVEROLIMUS
Set type: drug
Association: protein-drug associations by data aggregation and curation
Measurement: association by data aggregation

Genes (35):
- FLCN (folliculin)
- TSC1 (TSC complex subunit 1)
- TSC2 (TSC complex subunit 2)
- KDM5C (lysine demethylase 5C)
- PBRM1 (polybromo 1)
- STK11 (serine/threonine kinase 11)
- FKBP1A (FKBP prolyl isomerase 1A)
- BAP1 (BRCA1 associated deubiquitinase 1)
- NF2 (NF2, moesin-ezrin-radixin like (MERLIN) tumor suppressor)
- NF1 (neurofibromin 1)
- RPTOR (regulatory associated protein of MTOR complex 1)
- MTOR (mechanistic target of rapamycin kinase)
- PTEN (phosphatase and tensin homolog)
- VHL (von Hippel-Lindau tumor suppressor)
- CTNNB1 (catenin beta 1)
- CDKN2A (cyclin dependent kinase inhibitor 2A)
- PIK3CA (phosphatidylinositol-4,5-bisphosphate 3-kinase catalytic subunit alpha)
- PIK3R1 (phosphoinositide-3-kinase regulatory subunit 1)
- RET (ret proto-oncogene)
- FGFR4 (fibroblast growth factor receptor 4)
- NRAS (NRAS proto-oncogene, GTPase)
- HRAS (HRas proto-oncogene, GTPase)
- HLA-DRB1 (major histocompatibility complex, class II, DR beta 1)
- ERBB2 (erb-b2 receptor tyrosine kinase 2)
- AKT1 (AKT serine/threonine kinase 1)
- ATM (ATM serine/threonine kinase)
- AKT2 (AKT serine/threonine kinase 2)
- AKT3 (AKT serine/threonine kinase 3)
- BRAF (B-Raf proto-oncogene, serine/threonine kinase)
- FGFR1 (fibroblast growth factor receptor 1)
- ESR1 (estrogen receptor 1)
- ESR2 (estrogen receptor 2)
- FLT3 (fms related receptor tyrosine kinase 3)
- KRAS (KRas proto-oncogene, GTPase)
- AR (androgen receptor)
